# ABCA8

Organism: Homo sapiens
Source: Harmonizome dataset Pathway Commons Protein-Protein Interactions
Set type: interacting protein
Association: protein-protein associations from low-throughput or high-throughput protein-protein interaction data
Measurement: association by data aggregation

ATP-binding cassette, sub-family A (ABC1), member 8. The membrane-associated protein encoded by this gene is a member of the superfamily of ATP-binding cassette (ABC) transporters. ABC proteins transport various molecules across extra- and intracellular membranes. ABC genes are divided into seven distinct subfamilies (ABC1, MDR/TAP, MRP, ALD, OABP, GCN20, White). This protein is a member of the ABC1 subfamily. Members of the ABC1 subfamily comprise the only major ABC subfamily found exclusively in multicellular eukaryotes. The encoded protein may regulate lipid metabolism and be involved in the formation and maintenance of myelin. Alternative splicing results in multiple transcript variants. [provided by RefSeq, Jan 2014] (NCBI Entrez Gene Database, 10351)

Genes (1):
- ONECUT1 (one cut homeobox 1)

Link: http://www.ncbi.nlm.nih.gov/gene/10351
